# ELMO1

Organism: Homo sapiens
Source: miEAA, NPInter mature

microRNAs (84):
hsa-miR-211-5p, hsa-miR-548o-3p, hsa-miR-3153, hsa-miR-1303, hsa-miR-548p, hsa-miR-519b-3p, hsa-miR-613, hsa-miR-4275, hsa-miR-369-3p, hsa-miR-518a-3p, hsa-miR-654-3p, hsa-miR-21-3p, hsa-miR-1224-3p, hsa-miR-2054, hsa-miR-133a-3p, hsa-miR-330-3p, hsa-miR-1323, hsa-miR-26b-3p, hsa-miR-4327, hsa-miR-30b-3p, hsa-miR-193b-3p, hsa-miR-3179, hsa-miR-527, hsa-miR-132-3p, hsa-miR-299-3p,
hsa-miR-212-3p, hsa-miR-548d-3p, hsa-miR-1265, hsa-miR-4320, hsa-miR-582-3p, hsa-miR-519c-3p, hsa-miR-3183, hsa-miR-29b-2-5p, hsa-miR-145-3p, hsa-miR-5195-3p, hsa-miR-30e-3p, hsa-miR-133b, hsa-miR-520c-3p, hsa-miR-518d-3p, hsa-miR-450b-3p, hsa-miR-198, hsa-miR-761, hsa-miR-6893-3p, hsa-miR-30c-1-3p, hsa-miR-665, hsa-miR-3202, hsa-miR-335-3p, hsa-miR-526a-5p, hsa-miR-429, hsa-miR-620,
hsa-miR-770-5p, hsa-miR-522-3p, hsa-miR-134-5p, hsa-miR-186-3p, hsa-miR-3170, hsa-miR-30d-3p, hsa-miR-22-3p, hsa-miR-523-3p, hsa-miR-545-3p, hsa-miR-651-5p, hsa-miR-519a-3p, hsa-miR-655-3p, hsa-miR-3173-3p, hsa-miR-541-3p, hsa-miR-1287-5p, hsa-miR-200c-3p, hsa-miR-890, hsa-miR-1200, hsa-miR-628-3p, hsa-miR-30a-3p, hsa-miR-431-3p, hsa-miR-214-3p, hsa-miR-3118, hsa-miR-711, hsa-miR-4294,
hsa-miR-518f-3p, hsa-miR-548x-3p, hsa-miR-26a-2-3p, hsa-miR-204-5p, hsa-miR-1-3p, hsa-miR-143-3p, hsa-miR-518e-3p, hsa-miR-3171, hsa-miR-200b-5p
